acrosome assembly
Xenopus tropicalis, Gene Ontology annotations

The formation of the acrosome from the spermatid Golgi.

Identifier: GO:0001675
Synonyms: acrosome formation
Parent terms: is a developmental process involved in reproduction; is a cellular component assembly involved in morphogenesis; is a cellular process involved in reproduction in multicellular organism; is a secretory granule organization; is a organelle assembly; part of spermatid development
Aspect: biological process
Evidence codes: IBA biological aspect of ancestor

Genes annotated directly (1):
- agfg1 (ArfGAP with FG repeats 1): involved in, IBA
